Organism: Homo sapiens
Source: Gene Ontology annotations
Aspect: molecular function
Evidence codes: EXP inferred from experiment; IBA biological aspect of ancestor; IEA electronic annotation; ISS sequence or structural similarity

Genes annotated directly (8):
- KMT2D (lysine methyltransferase 2D): enables, EXP PMID:25561738; IEA; IBA
- SETD1A (SET domain containing 1A, histone lysine methyltransferase): enables, EXP PMID:25561738; EXP PMID:29937342; IEA
- SETD1B (SET domain containing 1B, histone lysine methyltransferase): enables, EXP PMID:25561738; IEA
- SETD7 (SET domain containing 7, histone lysine methyltransferase): enables, EXP PMID:12540855; IEA
- KMT2B (lysine methyltransferase 2B): enables, EXP PMID:25561738; IEA
- KMT2A (lysine methyltransferase 2A): enables, EXP PMID:12453419; EXP PMID:19187761; EXP PMID:19556245; EXP PMID:24235145; 3 more
- KMT2C (lysine methyltransferase 2C): enables, EXP PMID:25561738; IEA; IBA
- SETD4 (SET domain containing 4): enables, IEA; ISS

GO term: histone H3K4 monomethyltransferase activity
Catalysis of the reaction: L-lysyl4-[histone H3] + S-adenosyl-L-methionine = H+ + N6-methyl-L-lysyl4-[histone H3] + S-adenosyl-L-homocysteine. This reaction is the addition of a single methyl group to the unmethylated lysine residue at position 4 of histone H3, producing histone H3K4me.
Identifier: GO:0140945
Synonyms: histone H3K4 monomethylase activity; histone lysine N-monomethyltransferase activity (H3-K4 specific)
Parent terms: is a histone H3K4 methyltransferase activity
